Gene list: tacr2
Organism: Homo sapiens
Source: Harmonizome dataset GeneRIF Biological Term Annotations
Set type: biological term
Association: gene-biological term associations from literature-supported statements describing functions of genes
Measurement: association by literature curation
tachykinin receptor 2. This gene belongs to a family of genes that function as receptors for tachykinins. Receptor affinities are specified by variations in the 5'-end of the sequence. The receptors belonging to this family are characterized by interactions with G proteins and 7 hydrophobic transmembrane regions. This gene encodes the receptor for the tachykinin neuropeptide substance K, also referred to as neurokinin A. [provided by RefSeq, Jul 2008] (NCBI Entrez Gene Database, 6865)

Genes (4):
- TAC1 (tachykinin precursor 1)
- TACR1 (tachykinin receptor 1)
- TACR2 (tachykinin receptor 2)
- TACR3 (tachykinin receptor 3)
